Organism: Mus musculus
Source: Gene Ontology annotations
Aspect: biological process
Evidence codes: IBA biological aspect of ancestor; IEA electronic annotation; ISO sequence orthology; ISS sequence or structural similarity

Genes annotated directly (5):
- Hsp90aa1 (heat shock protein 90, alpha (cytosolic), class A member 1): involved in, IEA
- Tppp: involved in, ISS; IBA; IEA; ISO
- Tppp2 (tubulin polymerization-promoting protein family member 2): involved in, IBA
- Tppp3 (tubulin polymerization-promoting protein family member 3): involved in, IBA
- Ttbk1 (tau tubulin kinase 1): involved in, ISO; ISS (has input Mapt) PMID:16923168

Further genes annotated to more specific terms (90):
Baiap2l2 Gm14137 Ccl24 Cdc42ep3 Actr3 Arf6 Baiap2 Carmil1 Fes Nck1 Mapre1 Grb2 Fmn1 Mapt Ccl11 Pfn1 Numa1 Cttn Drg1 Nav3 Met Pycard Carmil2 Bag4 Slain1
Ambra1 Cdkn1b Cdc42ep2 Hspa1a Cdc42ep1 Vasp Csf3 Apc Rps3 Kirrel1 Ska1 Arpc2 Clip1 Myo1c Nck2 Map1b Fchsd2 Arl2 Hspa1b Fer Pak1 Cdc42ep5 Ptk2b Mapk8 Nckap1l
Snx9 Prkce Icam1 Mlst8 Fchsd1 Nphs1 Akap9 Pde4dip Gda Dlg1 Cdc42ep4 Cracd Cav3 Cav1 Evl Lmod1 Mtor Lmod2 Bin1 Map3k1 Ankrd53 Rac1 Ccl21a Nckap1 Pfn2
Cdk5rap2 Mrtfa Alox15 Togaram1 Rhoa Ccl26 Ccl21b Dctn1 Mecp2 Psrc1 Git1 Baiap2l1 Slain2 Ckap5 Rictor

GO term: positive regulation of protein polymerization
Any process that activates or increases the frequency, rate or extent of the process of creating protein polymers.
Identifier: GO:0032273
Synonyms: up regulation of protein polymerization; up-regulation of protein polymerization; upregulation of protein polymerization
Parent terms: is a positive regulation of protein-containing complex assembly; is a regulation of protein polymerization
Regulates: positively regulates protein polymerization
Child terms with annotated genes: positive regulation of actin filament polymerization (56); positive regulation of microtubule polymerization (34); positive regulation of free ubiquitin chain polymerization (1)
